Erbb3 tyrosine kinase receptor (Erbb-3)
Therapeutic Target Database, clinical trial target

Gene: ERBB3
Synonyms: Tyrosine kinase-type cell surface receptor HER3; Receptor tyrosine-protein kinase erbB-3; Proto-oncogene-like protein c-ErbB-3; HER3; C-erbB3; C-erbB-3 protein
Class: Kinase
EC number: EC 2.7.10.1
Function: Binds to neuregulin-1 (NRG1) and is activated by it; ligand-binding increases phosphorylation on tyrosine residues and promotes its association with the p85 subunit of phosphatidylinositol 3-kinase. May also be activated by CSPG5. Involved in the regulation of myeloid cell differentiation. Tyrosine-protein kinase that plays an essential role as cell surface receptor for neuregulins.

Drugs by highest clinical status
Phase 2: Seribantumab (antagonist); CDX-3379 (antagonist); MM-121 (modulator); Elisidepsin (inhibitor); MEHD-7945A (modulator); Zenocutuzumab; MM-141 (modulator)
Phase 1/2: LJM716; AMG888/U3-1287 (modulator); Zenocutuzomab; Sym013 (inhibitor)
Phase 1: KTN3379; RG7116 (modulator); GSK2849330; Drug 2849330; Patritumab; REGN1400; AV-203; MM-151 (modulator); Anti-HER3/EGFR DAF (modulator); Recombinant human Erbb3 fragment therapeutic tumor vaccine; SI-B001
Investigative: Soluble ErbB3 theragnostics (inhibitor); MP-RM-1; SYM-011 (modulator)
